Voriconazole
Homo sapiens, DSigDB

Evidence: text mining of abstracts

Genes named with it (19):
- BBS9 (Bardet-Biedl syndrome 9): PMID 23314356, 23590028, 21428249, 23147034, 24635400
- CD4 (CD4 molecule): PMID 21939471, 22056792, 20220340, 22921200, 23205253, 23356471
- CDT1 (chromatin licensing and DNA replication factor 1): PMID 21282443, 21518843, 24419346, 23084335, 23084335, 23084335
- CSF2 (colony stimulating factor 2): PMID 21176501, 21304267, 19835489, 22093149, 20156030, 21838585
- CSF3 (colony stimulating factor 3): PMID 21176501, 20738831, 23496156, 22870868, 22870868, 22416481
- CYGB (cytoglobin): PMID 21692616, 22890768, 24475354, 24424111, 23174096, 20035021
- CYP2B6 (cytochrome P450 family 2 subfamily B member 6): PMID 23730499, 22232427, 23274663, 23604141, 20565450, 19665407
- CYP2C8 (cytochrome P450 family 2 subfamily C member 8): PMID 25084200, 21038076, 21692616, 23215888, 22761409, 21192313
- CYP46A1 (cytochrome P450 family 46 subfamily A member 1): PMID 19474457, 19474457, 23604141, 20667828, 20667828, 24491555
- CYP51A1 (cytochrome P450 family 51 subfamily A member 1): PMID 23335967, 21871783, 23275516, 20226328, 22006005, 22678731
- CYREN (cell cycle regulator of NHEJ): PMID 24397460, 24152763, 24250211, 21801237, 23774978, 24091462
- DHRS9 (dehydrogenase/reductase 9): PMID 22315984, 21282443, 22678731, 24419346, 24996549, 24819270
- HLP (hyperkeratosis lenticularis perstans): PMID 19898510, 23766489, 20669013, 20976881, 19841059, 23274663
- IFNG (interferon gamma): PMID 23271674, 22409648, 19845698, 23943184, 19906090, 22196206
- ITS: PMID 21891988, 24952015, 21299373, 22396802, 21203794, 23645135
- KRIT1 (KRIT1 ankyrin repeat containing): PMID 23077129, 23798996, 23345294, 21389150, 23964828, 23496810
- RHO (rhodopsin): PMID 21436272, 22241448, 21769537, 23548110, 24491555
- SERPINF2 (serpin family F member 2): PMID 20549961, 20723041, 19531098, 21900517, 24118107, 21988703
- TNF (tumor necrosis factor): PMID 20415537, 20100138, 20156030, 20156030, 22167396, 23565644
